GO term: GTPase complex
Species: Canis lupus familiaris
Database: Gene Ontology annotations
Description: A protein complex which is capable of GTPase activity.
Identifier: GO:1905360
Parent terms: is a catalytic complex
Child terms with annotated genes: heterotrimeric G-protein complex (34); Gtr1-Gtr2 GTPase complex (4)
Aspect: cellular component
Evidence codes: IEA electronic annotation

Genes annotated directly (3):
- HRAS (HRas proto-oncogene, GTPase): part of, IEA
- KRAS (KRAS proto-oncogene, GTPase): part of, IEA
- SOS1 (SOS Ras/Rac guanine nucleotide exchange factor 1): part of, IEA

Further genes annotated to more specific terms (38):
- GPR88 (G protein-coupled receptor 88)
- RRAGC (Ras related GTP binding C)
- GNA14 (G protein subunit alpha 14)
- RRAGB (Ras related GTP binding B)
- LOC119877015 (guanine nucleotide-binding protein G(I)/G(S)/G(O) subunit gamma-10)
- GNAT1 (G protein subunit alpha transducin 1)
- GNB2 (G protein subunit beta 2)
- GNA15 (G protein subunit alpha 15)
- GNAT3 (G protein subunit alpha transducin 3)
- GNAL (G protein subunit alpha L)
- RRAGD (Ras related GTP binding D)
- GNAO1 (G protein subunit alpha o1)
- GNGT1 (G protein subunit gamma transducin 1)
- GNB3 (G protein subunit beta 3)
- GNGT2 (G protein subunit gamma transducin 2)
- GNAI2 (G protein subunit alpha i2)
- GNAI1 (G protein subunit alpha i1)
- GNG3 (G protein subunit gamma 3)
- GNAS (GNAS complex locus)
- GNAQ (G protein subunit alpha q)
- GNB4 (G protein subunit beta 4)
- GNA13 (G protein subunit alpha 13)
- GNG4 (G protein subunit gamma 4)
- A0A8I3RYN2
- GNAI3 (G protein subunit alpha i3)
- GNG11 (G protein subunit gamma 11)
- GNAZ (G protein subunit alpha z)
- GNB1 (G protein subunit beta 1)
- GNG2 (G protein subunit gamma 2)
- GNAT2 (G protein subunit alpha transducin 2)
- GNA11 (G protein subunit alpha 11)
- GNG14 (G protein subunit gamma 14)
- A0A8I3QD34
- RRAGA (Ras related GTP binding A)
- GNG13 (G protein subunit gamma 13)
- GNG8 (G protein subunit gamma 8)
- GNA12 (G protein subunit alpha 12)
- A0A8I3PWP4
